Organism: Mus musculus
Source: Gene Ontology annotations
Aspect: molecular function
Evidence codes: IEA electronic annotation; ISO sequence orthology

Genes annotated directly (1):
- Nmu (neuromedin U): enables, ISO; IEA

GO term: type 1 neuromedin U receptor binding
Binding to a type 1 neuromedin U receptor.
Identifier: GO:0031839
Parent terms: is a neuromedin U receptor binding
